Relations of Homo sapiens CRISP1 in MSigDB transcription factor motif sets, through Pathway Commons

CRISP1 has its expression controlled by FOXF2; GFI1; HSF1; HSF2; JUN; POU2F1; TBP.